Organism: Sus scrofa
Source: Gene Ontology annotations
Aspect: biological process
Evidence codes: IEA electronic annotation

Genes annotated directly (1):
- CTNNB1 (catenin beta 1): involved in, IEA

Further genes annotated to more specific terms (2):
FERMT1, WNT5A

GO term: regulation of timing of anagen
Any process that modulates the frequency, rate or extent of timing of anagen, the growth phase of the hair cycle.
Identifier: GO:0051884
Parent terms: is a regulation of hair follicle maturation
Regulates: regulates anagen
Child terms with annotated genes: positive regulation of timing of anagen (1); negative regulation of timing of anagen (1)
